DisGeNET Gene-Disease Associations
Organism: Homo sapiens
Source: Harmonizome
Gene-disease associations sourced from curated repositories, GWAS catalogues, animal models and the scientific literature

## Acute Fatty Liver Of Pregnancy
Genes: F2, F3, HADHA, LNPEP, PGF

## Retention Hyperkeratosis
Genes: STS

## Lesion Of Rectum
Genes: CORO7, TCF21

## Pediatric Nodal Marginal Zone Lymphoma
Genes: IRF4

## Alport Syndrome, Autosomal Dominant
Genes: COL4A3, COL4A4, COL4A5, MYH9, NPHS2

## Hyperprolinemia
An increased concentration of proline in the blood. (Human Phenotype Ontology, HP_0008358)
Genes: ALDH4A1, ALDH7A1, PLPBP, PRODH, SLC25A22, SLC7A7

## Microhydranencephaly
Genes: NDE1

## Transfusion Associated Graft Versus Host Disease
Genes: BEST1, DMD

## Graves' Disease In Remission
Genes: VDR

## Autosomal Dominant Charcot-Marie-Tooth Disease
Genes: AIFM1, GARS1, KIF5A

## High Grade Astrocytic Tumor
Genes: ATRX, GFAP

## Normokalemic Periodic Paralysis, Potassium-Sensitive
Genes: SCN4A

## Unilateral Deafness
A unilateral absence of sensory perception of sound. (Human Phenotype Ontology, HP_0009900)
Genes: FOXI1, H3-3A, KCNJ10

## Adult Kidney Wilms Tumor
Genes: BMP7, LIN28A, PAX2, VHL

## Cerebral Dysgenesis
Genes: DNM1L, SNAP29

## Necrosis Of Placenta
Genes: AFP

## Other Doubling Of Uterus
Genes: HOXA13

## Mitochondrial Complex V Deficiency
Genes: ATP5F1E, ATP5F1A, ATP5F1D, ATPAF2, MT-ATP6

## Long Chain Acyl-Coa Dehydrogenase Deficiency
Genes: ACADL, SIRT3

## Plasma Cell Granuloma, Pulmonary
Genes: ALK, PPFIBP1

## Adult Acquired Toxoplasmosis
Genes: CHP1, DCTN3, DYNC1H1, PHB2

## Dowling-Degos Disease 1
Genes: ADAM10, KRT5, POFUT1, POGLUT1

## Cardiac, Facial, And Digital Anomalies With Developmental Delay
Genes: TRAF7

## Ischemic Vascular Dementia
Genes: ACHE, GRIA2, PEBP1, SUCLA2

## Carnitine Palmitoyltransferase Ii Deficiency
Genes: CPT2

## Monoplegic Infantile Cerebral Palsy
Genes: POMC

## Retroperitoneal Lymphoma
Genes: RTEL1

## Inflammatory Pseudotumor Of Liver
Genes: ALK, RANBP2

## Enterobiasis
A parasitic helminthiasis infectious disease that involves infection of the anus by the pinworm Enterobius vermicularis. The major symptom is perianal itching. Infected people experience perianal pruritus and excoriations from scratching. (Human Disease Ontology, DOID_7457)
Genes: MT-CO1

## Chronic Rheumatic Heart Disease
Genes: FCN2, HLA-A, HLA-B, MASP2, MBL2

